DNA (cytosine-5-)-methyltransferase activity
Dictyostelium discoideum, Gene Ontology annotations

Catalysis of the reaction: a 2'-deoxycytidine in DNA + S-adenosyl-L-methionine = a 5-methyl-2'-deoxycytidine in DNA + H+ + S-adenosyl-L-homocysteine.

Identifier: GO:0003886
Parent terms: is a S-adenosylmethionine-dependent methyltransferase activity; is a DNA-methyltransferase activity
Aspect: molecular function
Evidence codes: IEA electronic annotation; IMP mutant phenotype

Genes annotated directly (1):
- dnmA (DNA -methyltransferase): enables, IMP PMID:16282589; IMP PMID:16400165; IEA
